GO term: positive regulation of microglial cell migration
Species: Rattus norvegicus
Database: Gene Ontology annotations
Description: Any process that activates or increases the frequency, rate or extent of microglial cell migration.
Identifier: GO:1904141
Synonyms: up regulation of microglial cell migration; up-regulation of microglial cell migration; upregulation of microglial cell migration
Parent terms: is a positive regulation of glial cell migration; is a regulation of microglial cell migration; is a positive regulation of macrophage migration
Regulates: positively regulates microglial cell migration
Aspect: biological process
Evidence codes: IEA electronic annotation; IMP mutant phenotype; ISO sequence orthology

Genes annotated directly (6):
- Csf1 (colony stimulating factor 1): involved in, ISO
- Cx3cl1 (C-X3-C motif chemokine ligand 1): involved in, ISO
- Cx3cr1 (C-X3-C motif chemokine receptor 1): involved in, IMP PMID:10415068
- P2rx4 (purinergic receptor P2X 4): involved in, IMP (occurs in microglial cell; part of cellular response to ATP; part of regulation of chemotaxis) PMID:17299767
- P2ry12 (purinergic receptor P2Y12): involved in, IMP (occurs in microglial cell; part of cellular response to ATP; part of regulation of chemotaxis; causally upstream of cerebral cortex radial glia-guided migration) PMID:17299767; IMP (part of cellular response to purine-containing compound; occurs in microglial cell; part of cerebral cortex radial glia-guided migration; part of positive regulation of chemotaxis) PMID:18183622; IMP (part of cellular response to ATP) PMID:20091784
- Trem2 (triggering receptor expressed on myeloid cells 2): involved in, IEA; ISO
